Swi5-Sfr1 complex binding
Aspergillus nidulans FGSC A4, Gene Ontology annotations

Binding to a Swi5-Sfr1 complex.

Identifier: GO:1905334
Synonyms: Sae3-Mei5 complex binding
Parent terms: is a protein-containing complex binding
Aspect: molecular function
Evidence codes: IEA electronic annotation

Genes annotated directly (1):
- ANIA_01237 (recombinase RAD51): enables, IEA
